RNA polymerase I transcription pathway
Mus musculus, Rat Genome Database Pathway Ontology annotations

The series of events governing the synthesis of the large ribosomal RNA (rRNA) precursor in the nucleolus.

Identifier: PW:0000126
Parent terms: is a eukaryotic RNA polymerase transcription pathway
Evidence codes: ISO sequence orthology; TAS traceable author statement

Genes annotated directly (37):
- Cavin1 (caveolae associated 1): TAS PMID:23092677
- Cdc73 (cell division cycle 73, Paf1/RNA polymerase II complex component): ISO PMID:20060942
- Crebbp (CREB binding protein): ISO PMID:24022641
- Ctr9 (CTR9 homolog, Paf1/RNA polymerase II complex component): ISO PMID:20060942
- Leo1 (Leo1, Paf1/RNA polymerase II complex component): ISO PMID:20060942
- Nucleolin (nucleolin multifunctional protein): ISO PMID:21893173; ISO PMID:25225127
- Paf1 (Paf1, RNA polymerase II complex component): ISO PMID:20060942
- Polr1a (polymerase (RNA) I polypeptide A): ISO PMID:21893173; ISO PMID:22365827
- Polr1b (polymerase (RNA) I polypeptide B): ISO PMID:21893173; ISO PMID:22365827
- Polr1c (polymerase (RNA) I polypeptide C): ISO PMID:21893173; ISO PMID:22365827
- Polr1d (polymerase (RNA) I polypeptide D): ISO PMID:21893173; ISO PMID:22365827
- Polr1e (polymerase (RNA) I polypeptide E): ISO PMID:21893173; ISO PMID:22365827
- Polr1f (RNA polymerase I subunit F): ISO PMID:21893173; ISO PMID:22365827
- Polr1g (RNA polymerase I subunit G): ISO PMID:21893173; ISO PMID:22365827
- Polr1h (RNA polymerase I subunit H): ISO PMID:21893173; ISO PMID:22365827
- Polr2e (polymerase (RNA) II (DNA directed) polypeptide E): ISO PMID:21893173; ISO PMID:22365827
- Polr2f (polymerase (RNA) II (DNA directed) polypeptide F): ISO PMID:21893173; ISO PMID:22365827
- Polr2h (polymerase (RNA) II (DNA directed) polypeptide H): ISO PMID:21893173; ISO PMID:22365827
- Polr2k (polymerase (RNA) II (DNA directed) polypeptide K): ISO PMID:21893173; ISO PMID:22365827
- Polr2l (polymerase (RNA) II (DNA directed) polypeptide L): ISO PMID:21893173; ISO PMID:22365827
- Rrn3 (RRN3 RNA polymerase I transcription factor homolog (yeast)): ISO PMID:21893173; ISO PMID:22960599
- Rtf1 (RTF1, Paf1/RNA polymerase II complex component): ISO PMID:20060942
- Sirt1 (sirtuin 1): ISO PMID:24022641
- Sirt7 (sirtuin 7): ISO PMID:24022641
- Skic8 (SKI8 subunit of superkiller complex): ISO PMID:20060942
- Ssrp1 (structure specific recognition protein 1): ISO PMID:21454601
- Supt16 (SPT16, facilitates chromatin remodeling subunit): ISO PMID:21454601
- Supt4a (SPT4A, DSIF elongation factor subunit): ISO PMID:21893173
- Supt5 (suppressor of Ty 5, DSIF elongation factor subunit): ISO PMID:21893173
- Taf12 (TATA-box binding protein associated factor 12): ISO PMID:21893173; ISO PMID:22960599
- Taf1a (TATA-box binding protein associated factor, RNA polymerase I, A): ISO PMID:21893173; ISO PMID:22960599
- Taf1b (TATA-box binding protein associated factor, RNA polymerase I, B): ISO PMID:21893173; ISO PMID:22960599
- Taf1c (TATA-box binding protein associated factor, RNA polymerase I, C): ISO PMID:21893173; ISO PMID:22960599
- Taf1d (TATA-box binding protein associated factor, RNA polymerase I, D): ISO PMID:21893173; ISO PMID:22960599
- Tbp (TATA box binding protein): ISO PMID:21893173; ISO PMID:22960599
- Ttf1 (transcription termination factor, RNA polymerase I): TAS PMID:23092677
- Ubtf (upstream binding transcription factor, RNA polymerase I): ISO PMID:21893173; ISO PMID:22960599
